myosin filament
Aspergillus nidulans FGSC A4, Gene Ontology annotations

A supramolecular fiber containing myosin heavy chains, plus associated light chains and other proteins, in which the myosin heavy chains are arranged into a filament.

Identifier: GO:0032982
Parent terms: is a supramolecular fiber
Aspect: cellular component
Evidence codes: IBA biological aspect of ancestor

Genes annotated directly (1):
- ANIA_04706 (type II myosin): is active in, IBA
